Organism: Rattus norvegicus
Source: Rat Genome Database disease ontology annotations
Evidence codes: ISO sequence orthology

Genes annotated directly (1):
- Msh2 (mutS homolog 2): ISO from OMIM; ISO from ClinVar PMID:10190329

Disease: Mismatch Repair Cancer Syndrome 2
Identifier: DOID:9005761
Synonyms: MMRCS2
Parent terms: is a mismatch repair cancer syndrome
